protein localization to ascospore wall
Saccharomyces cerevisiae S288C, Gene Ontology annotations

A process in which a protein is transported to, or maintained in, a location within an ascospore wall.

Identifier: GO:1904853
Synonyms: protein localisation in ascospore wall; protein localisation to ascospore wall; protein localization in ascospore wall
Parent terms: is a protein localization to spore cell wall
Aspect: biological process
Evidence codes: IMP mutant phenotype

Genes annotated directly (1):
- SMK1 (mitogen-activated protein kinase SMK1): acts upstream of or within, IMP (part of ascospore wall assembly; has input GSC2) PMID:38874213
